Organism: Homo sapiens
Source: ChEA3 tissue library, all tissues
Content: genes co-expressed with the factor in samples of this tissue

Co-expressed genes (300):
PSMD12, FGD6, RP11-420A21.1, CTD-2623N2.3, RP11-383G10.1, ZNF781, RP11-133L14.2, RP11-90O23.1, OVCH1, GS1-124K5.7, ASCL4, SNAPC5P1, CLPSL2, HTR4, RP11-700F16.2, HERC2P7, G3BP1, ARFGEF1, ZNF37CP, RP11-252A24.8, NUP50, XRCC5, OTUD7B, AC060834.2, PRPF40A,
PTPN14, WAPL, PTAR1, MIS18BP1, KIF20B, RANBP2, SLC16A1, RPL21P13, DCP2, XPO1, RIF1, ZFP42, EIF3E, MGA, JMJD1C, NAA15, TRIM71, CTC-360J11.4, ZNF281, BCAT1, YES1, ZNF736, PPAT, NSD1, EIF1AD,
AC016582.2, BARD1, G2E3, QSER1, WWC2, WDHD1, HTN3, CHD1, FAM185BP, NPM1, SINHCAF, MDN1, EIF2S3, MED14, CIPC, NR6A1, NAA50, SYNCRIP, ARMC8, SLC22A16, GLMN, CENPE, TRIM24, CDCA7, HELLS,
MEX3C, TXNDC12, C18orf54, CENPU, L1TD1, UBE2G1, BZW1, CDCA7L, STK26, LRP6, ZIC2, RP13-726E6.2, TMPO, PLK4, ATAD5, MED23, CSE1L, CCNG1, ZFP30, TJP1, SUMO4, CPSF2, ENAH, ZNF121, SP3,
SERINC5, ARHGAP42, ARL5A, NCAPG, HEATR1, TPR, NOTCH2NLA, SLC39A10, ABCE1, AK4, LONRF1, UBR5, RBM27, USP1, LDHB, NAP1L1, CRIPTO, MIS18A, CHORDC1, KTN1, TET1, USO1, UTP20, ERBIN, RAD51AP1,
MED13, RPL35AP23, TGIF1, ZNF805, EEF1B2P3, STT3B, WDR43, NIPBL, PRKCI, SMARCC1, GXYLT1, GJA1, ASPM, BRCA2, KIF23, PLEKHA8, CEP350, LBR, NANOG, TGIF2, DNAJA2, RYK, FAM111B, FXR1, VN1R87P,
BUB1, ARID2, PDS5A, PHIP, USP44, ROCK1, DHX15, TAFA4, N4BP2, C19orf67, SF3B1, AASS, ASCC3, NANOGP8, LARP4, LAPTM4B, PRR14L, PPP1R12A, SMC4, PPP6R3, TRIP12, DDIAS, SCAF11, DCPH1, CDK6,
SKA3, TTLL13, BEND3, PPP4R3A, RP11-453N18.1, MMS22L, LIN28A, KPNA4, HNRNPU, SNX5, XRN2, RPL21P122, NUP54, HNRNPA1, DIAPH2, PGM2, FZD7, CFAP77, UTRN, PTPN13, PRDM14, MSH2, SIRT1, PIK3C2A, SMARCAD1,
GULP1, EEF1DP3, U2SURP, SUCLG2P4, BRWD3, RBM7, RBM12, HPSE, USP28, ATP11C, RP13-228J13.6, UTP25, ABHD12B, EIF3A, WRN, SMC2, UGP2, JARID2, RP1-127B20.4, AGO1, MAP3K1, HSPD1, SMC3, KDM3B, RBBP4,
KRR1, RNF138, IPO5, EIF4E, ANAPC1, ADNP2, CARNMT1, POLE2, EIF4B, TBL1XR1, LYPLA1, CDCA2, CNOT1, PAICS, SLTM, RP11-240B13.2, ALG10, SALL4, TOPBP1, PSME4, ZNF649, DESI2, DMXL1, SYNE2, NUP133,
NUFIP2, APPL1, POTEC, NASP, RBPMS2, TASOR2, TERF1, TSPAN6, NPIPA2, ERCC6L, ZFYVE16, ILF2, GALNT1, POLA1, CCNB1, CD2AP, FAR1, DNMT3B, CEP78, CDC25C, SLC9D1, ATAD2, DNAJC10, DCLRE1C, BDP1,
POU5F1, LUZP1, GLDC, CCT6A, RCOR1, XPO4, ZBTB10, TAF4B, MAPK1IP1L, CCNT1, LNP1, AMD1, USP9X, PARPBP, HAUS6, ECT2, TOPORS, CTD-2006C1.10, SBNO1, RFX7, TAB2, TTK, HSP90AB1, SRSF3, FRAS1

Transcription factor: REST (RE1 silencing transcription factor)
